duodenum rostral part mesentery
Mus musculus, Alliance of Genome Resources curated wild-type expression

Identifier: EMAPA:17182
Parent terms: part of duodenum rostral part
Aspect: anatomical structure

Genes expressed here (1):
- Cyp26a1 (cytochrome P450, family 26, subfamily a, polypeptide 1): (TS20, RNA in situ) PMID:10354487
